Organism: Homo sapiens
Source: MSigDB C2, Enrichment Map gene sets

Genes (15):
- APC (APC regulator of Wnt signaling pathway)
- AXIN1 (axin 1)
- CREBBP (CREB binding lysine acetyltransferase)
- DVL1 (dishevelled segment polarity protein 1)
- EP300 (EP300 lysine acetyltransferase)
- FZD1 (frizzled class receptor 1)
- GSK3B (glycogen synthase kinase 3 beta)
- HDAC1 (histone deacetylase 1)
- KAT5 (lysine acetyltransferase 5)
- LDB1 (LIM domain binding 1)
- LEF1 (lymphoid enhancer binding factor 1)
- MED1 (mediator complex subunit 1)
- PITX2 (paired like homeodomain 2)
- TRRAP (transformation/transcription domain associated protein)
- WNT1 (Wnt family member 1)

Pathway: BIOCARTA_PITX2_PATHWAY
